negative regulation of dephosphorylation (GO:0035305)
Homo sapiens, miEAA, GO Annotations indirect mature

microRNAs (1):
hsa-miR-26b-5p
